Transcription factor: ELF5 (E74 like ETS transcription factor 5)
Species: Homo sapiens
Database: TFLink, small- and large-scale evidence

Targets (437):
AAMP, ACACA, ACOX1, ADAM10, ADPRHL1, ALG10B, AMN1, ANKRD13A, ANKRD49, ANO10, ANO6, AP3B1, AQR, ARHGEF12, ARHGEF38, ARL14EP, ARL15, ARPC3, ARRDC1, ATP2B4, ATP5MJ, ATP5PF, ATP6V0D1, ATP6V1D, ATP6V1H,
AXDND1, BANF1, BBS4, BMS1, BRD9, BTK, C11orf52, C11orf65, C19orf53, C5orf34, C8orf44, C8orf76, CA13, CARS2, CASKIN2, CBR4, CCDC137, CCDC57, CCDC77, CCDC85B, CCDC90B, CCNI, CCNT1, CDC42SE1, CDIN1,
CDK18, CDK6, CEP57, CHCHD2, CHCHD5, CHFR, CHN2, CISD1, CNBD2, COPB2, COPS2, COX16, COX5B, COX7C, CPEB3, CRTC2, CTDSP2, CTSD, CUL9, CYP2E1, DDX23, DDX31, DDX56, DELE1, DHFR2,
DHX33, DHX8, DIABLO, DMTF1, DNAI1, DNLZ, DNPEP, DPAGT1, DPM1, DR1, DYNLRB2, E2F6, EAF1, EARS2, ECT2, EFCAB11, EIF1AD, EIF2AK1, EIF2S1, ELK3, ELOVL6, EMC7, EMSY, ENPP3, EOLA2,
EPN3, ERBIN, ERC2, ERH, ERP44, ESR2, ESRP2, ESYT1, ETFBKMT, EXD3, EXOC2, FADD, FAM219A, FAM76B, FASTKD5, FBXL19, FBXO34, FBXW7, FFAR4, FGFR1OP2, FGGY, FIBP, FRG1, FRMD4A, FZD1,
G2E3, GABARAP, GABPA, GABPB2, GALK2, GANC, GARS1, GEN1, GFM2, GGA1, GHR, GIN1, GJC1, GPBP1, GPC6, GPD2, GPR108, GPR180, GPX8, GRB2, GRPEL2, GSTCD, GTF2H1, GTF3C4, GTSE1,
HARS1, HARS2, HELB, HIGD2B, HIKESHI, HNRNPF, HPS1, HPS5, HSH2D, HSPA8, HSPD1, HSPE1, HSPE1-MOB4, IDH3A, IFT140, IKBKB, IL5, INCENP, ING1, INO80C, INTS12, INTS13, INTS4, INVS, IPMK,
IPO8, ITPKB, JRK, KANSL3, KCTD5, KDM5A, KIF3B, KLHL20, KRT8, L1CAM, LAS1L, LFNG, LIMA1, LMAN2, LMX1B, LRRC28, LSG1, LSM5, LTN1, LUC7L, LYN, LYSMD1, MAML3, MAN1A2, MARCHF5,
MCAT, MECOM, MED23, MED4, MEF2C, MEMO1, METTL6, MIPEP, MKKS, MKRN3, MOCS3, MON2, MORF4L2, MRE11, MROH6, MRPL1, MRPL24, MRPL44, MRPL52, MTFR2, MTMR9, MTPN, MTRF1L, MX2, MYL12B,
NAA35, NAIF1, NAT1, NCBP2, NCBP2AS2, NDRG1, NFE2L2, NFKB1, NFKB2, NOB1, NOC3L, NOL10, NOP10, NOP16, NOP2, NOXA1, NSA2, NSUN3, NUDT18, NUDT5, NUP214, NUP42, NUTM1, OXLD1, PCDHGB1,
PCLAF, PCYT1A, PDCD2, PFDN5, PGBD4, PGM2, PHF8, PIGT, PLAC8, PNKD, POLR2M, PPIP5K2, PPP1CC, PPP1R9B, PPP2R1A, PPP2R3C, PPP4R3B, PRORP, PRSS27, PSCA, PSMA1, PSMA4, PTEN, PTK2B, PTPN11,
PTPN6, PYROXD1, PYROXD2, RAB2A, RABEPK, RAD50, RAPGEF3, RB1CC1, RBIS, RBM22, RBM3, RBM34, RBSN, RC3H1, RFX2, RHOC, RIMOC1, RND1, RNF146, RPL11, RPL29, RPL32, RPL36A, RPL36A-HNRNPH2, RPL37,
RPL6, RPS19, RPS7, RTRAF, S100PBP, SACM1L, SCAND1, SCNM1, SDHD, SEC24C, SEC61G, SECISBP2, SELENOH, SF3A3, SF3B2, SGK3, SHB, SHKBP1, SLC16A3, SLC25A14, SLC25A25, SLC2A1, SLC33A1, SLC38A10, SLC39A11,
SLC39A9, SLC52A3, SLC7A11, SLC7A7, SLX4IP, SLX9, SMARCD2, SMC6, SMCO4, SMG7, SMG8, SMIM12, SMIM15, SNRPB2, SOCS4, SPPL2A, SPRED2, SPRYD3, SSBP1, STARD10, STMN3, STX16, STX16-NPEPL1, STX19, STX3,
SUDS3, SVIP, SVOP, SYS1, SYS1-DBNDD2, TAF2, TBC1D9, TBPL1, TDP1, TEAD4, THAP1, TIMM10, TIMM8B, TM9SF2, TMBIM4, TMEM123, TMEM242, TMEM87A, TNIP1, TNPO3, TNRC18, TOR1AIP1, TRAPPC6B, TRAPPC9, TRIL,
TRIM11, TRIM35, TRIP10, TRIP13, TRIP4, TSEN54, TSSC4, TSTD3P, TTC14, TTC23, TTF1, TUBA1C, TUT1, U2AF2, UBC, UBE2L3, UBFD1, UBL7, UBOX5, UBXN8, UGGT1, ULK4, USP3, UTP3, VAMP7,
VCPIP1, VGLL4, VPS25, VPS37B, VPS41, VPS51, VTCN1, WDHD1, WDR24, WDR41, WDR43, WDR55, XKR7, YAP1, YARS1, YTHDF3, YWHAB, YWHAZ, ZBTB37, ZC3H10, ZFYVE26, ZKSCAN2, ZMAT2, ZMAT3, ZMYND8,
ZNF227, ZNF335, ZNF383, ZNF410, ZNF490, ZNF569, ZNF570, ZNF646, ZNF668, ZNF791, ZNF823, ZNF846
